Organism: Homo sapiens
Source: miEAA, miRPathDB GO Biological process mature

microRNAs (34):
hsa-miR-138-5p hsa-miR-141-3p hsa-miR-4700-5p hsa-miR-101-3p hsa-miR-646 hsa-miR-145-5p hsa-miR-34c-3p hsa-miR-183-5p hsa-miR-182-5p hsa-miR-491-5p hsa-miR-324-5p hsa-miR-19a-3p hsa-miR-18a-5p hsa-miR-15a-5p hsa-miR-19b-3p hsa-miR-27a-3p hsa-miR-4272 hsa-miR-140-5p hsa-miR-124-3p hsa-miR-218-5p hsa-miR-126-3p hsa-miR-21-5p hsa-miR-200a-3p hsa-miR-125b-5p hsa-miR-9-5p
hsa-miR-744-5p hsa-miR-203a-3p hsa-miR-376c-3p hsa-miR-96-5p hsa-miR-153-3p hsa-miR-221-3p hsa-miR-195-5p hsa-miR-199a-5p hsa-miR-132-3p

microRNA set: regulation of Wnt signaling pathway
